myofibroblast differentiation
Gallus gallus, Gene Ontology annotations

The process in which an undifferentiated cell acquires the features of a myofibroblast cell.

Identifier: GO:0036446
Synonyms: myofibroblast cell differentiation
Parent terms: is a cell differentiation
Aspect: biological process
Evidence codes: IDA direct assay

Genes annotated directly (1):
- IL8L2 (interleukin 8 like 2): involved in, IDA PMID:11781340
